Hemoglobin C-beta-thalassemia syndrome
Homo sapiens, Orphanet rare diseases and associated genes

Hemoglobin C - beta-thalassemia (HbC - BT) is a form of beta-thalassemia resulting in moderate hemolytic anemia.

Identifier: ORPHA:231242
Parent terms: is a Beta-thalassemia associated with another hemoglobin anomaly

Associated genes (1):
- HBB (hemoglobin subunit beta): disease-causing germline mutation(s), PMID:21886666
